Gene set: PMC7067901 F2
Species: Homo sapiens
Database: Enrichr library PFOCR Pathways 2023
Study: PMC7067901
Set type: genes read from a pathway figure of a published paper
Resource: https://pfocr.wikipathways.org/

Genes (10):
- DST (dystonin)
- TRPS1 (transcriptional repressor GATA binding 1)
- SLMAP (sarcolemma associated protein)
- ZMYM4 (zinc finger MYM-type containing 4)
- PPL (periplakin)
- TRRAP (transformation/transcription domain associated protein)
- YEATS4 (YEATS domain containing 4)
- SFSWAP (splicing factor SWAP)
- MYLIP (myosin regulatory light chain interacting protein)
- CCT3 (chaperonin containing TCP1 subunit 3)
